# 5-aminolevulinic acid import across plasma membrane

Organism: Rattus norvegicus
Source: Gene Ontology annotations
Aspect: biological process
Evidence codes: IEA electronic annotation; ISO sequence orthology

The directed movement of 5-aminolevulinic acid from outside of a cell, across the plasma membrane and into the cytosol.

Genes annotated directly (1):
- Tspo2 (translocator protein 2): involved in, IEA; ISO

Identifier: GO:0140484
Parent terms: is a monocarboxylic acid transport; is a nitrogen compound transport; is a amino acid import across plasma membrane; is a carboxylic acid transmembrane transport
